IkappaB kinase complex binding
Macaca mulatta, Gene Ontology annotations

Binding to a IkappaB kinase complex.

Identifier: GO:0106137
Parent terms: is a protein-containing complex binding
Aspect: molecular function
Evidence codes: IEA electronic annotation

Genes annotated directly (1):
- MAP3K13 (mitogen-activated protein kinase kinase kinase 13): enables, IEA
